# hsa-miR-30d

Organism: Homo sapiens
Source: Harmonizome dataset TargetScan Predicted Conserved microRNA Targets
Set type: microRNA
Association: target gene-microRNA associations predicted using conserved miRNA seed sequences
Measurement: association by computational motif search

Genes (1338):
DLGAP1, UBE2J1, ADAM19, LRRC17, RAB22A, STK38L, ERICH3, TMEM181, KLHL20, R3HDM1, COL25A1, NR4A2, PRDM1, CYRIA, PLEKHM3, PRPF40A, LMLN, STX2, LGI1, LMBR1, SOX9, SRSF7, IL1RAPL2, AUNIP, BRD10,
ZNF280B, SH3PXD2A, ANKHD1, OXR1, ANKRA2, VAT1L, CARF, EAF1, LHX8, HNRNPA3, FAM91A1, COL9A3, MAML1, EED, EPG5, BECN1, MKRN3, NAALADL2, KIAA1549, PGM3, MAP3K21, GATM, NRG3, RHOB, SDAD1,
SCN8A, TTC8, SYNGR3, OTUD6B, STRIP1, PAAF1, ZBTB6, KLF10, ZBTB11, RAB15, CLIP4, FAP, GNPDA1, SLC12A6, DPY19L1, METAP2, ZNF608, STK39, PDSS1, SMIM11, PDE7A, ABL1, C3orf18, CLRN1, LRRC40,
TMCC1, OMG, SEC22A, CSAD, SCN3A, ACTR3C, PTPN2, HNRNPUL2, ELMOD2, GPR75-ASB3, ZPBP2, C9orf72, RRAD, TENT5A, PPARGC1B, TENT2, OVOL1, SOCS3, POP1, RAB32, ZNF197, RASA1, GLDC, SLC25A34, SCN1A,
SCN9A, BRD1, FZD3, SGCB, VKORC1L1, KLHL28, TTLL7, ZSCAN29, HBS1L, GRIA2, EPB41, LEPR, IFNAR2, SEC23A, CTHRC1, AKAP10, JOSD1, GOLGA1, CADPS, CALCR, COL13A1, RUBCNL, SLC7A10, CHST2, TAF4B,
VSTM4, NUS1, CAMK2D, WDR44, PAWR, ZNRF1, EXTL2, MAN1A2, CHMP2B, ALG9, CCNK, DDAH1, SETD7, NT5E, UBE2I, PNKD, SNX8, KSR1, P4HA2, RCOR3, FOXD1, CCDC43, ASB4, PAPOLB, USP48,
VPS13C, PFN2, IL1A, ACTC1, ARHGEF6, KCNJ18, MIS12, PPP4R4, MAST4, TENM3, GALR1, RFX6, DLL4, DBF4, RPS6KA2, SCN2A, YTHDC1, FAM43A, CYYR1, ASB3, PAPOLA, ITGA4, DDIT4, SYNCRIP, DOCK7,
LARGE1, ATOSA, DACT1, TANK, GALNT7, MAP4K4, NEFL, SNAI1, CHD7, RFTN2, SH3RF1, ANKRD17, CAT, MICOS10, CPNE8, PLPPR4, PPIL3, DESI2, ORC2, LIN28B, HIVEP1, DPY19L3, UBN2, KXD1, JAKMIP2,
DNAJC13, AVL9, FRZB, SEC22C, STOX2, JPH4, XPR1, ZNF644, TOGARAM1, SUV39H2, GLCCI1, CAMK4, CYB561, PGP, SEMA3A, NFATC3, SH2B3, SOCS1, MIGA2, ELOVL5, PTPDC1, PTPN13, GCNT2, PCDH20, ITSN1,
GABRB1, TIMP3, CEP76, REV1, RPRD1A, TFDP1, TMEM87A, MAP3K5, SPEN, KLHL24, CHL1, CCNE2, MBTPS2, TXNDC5, WDR82, ZNF746, HLX, FHIP2A, RALGPS1, LRFN2, CDC37L1, RUNX2, RASD1, DIP2C, CD2AP,
JARID2, IP6K3, SPHKAP, PPID, TMEFF1, SLC29A3, CTTNBP2NL, TBC1D10B, FBXO32, ESCO1, RAPGEF4, STOML1, MSANTD3-TMEFF1, ABI3BP, GNG10, GMNC, DNAJC25-GNG10, UCP3, DOLPP1, LCLAT1, PARP8, KDM3A, RAB4B, CCDC120, PHTF2,
SLC41A2, PICALM, RAB38, ARID1A, SAMD4A, WWP1, RHEBL1, MBOAT1, TWF1, MMD, A1CF, NSG1, GALNT1, GALNT3, GRM5, TENM1, MPL, MINPP1, UBE2V2, EPC2, MZT1, MBNL3, CARS1, MICAL1, PTPRK,
PIK3CD, GAREM1, BDP1, BNC1, NDEL1, LYN, PPP1R14C, CBX2, JAKMIP3, TTBK1, PAFAH1B2, GPR108, TMEM121, ERLIN1, VPS26B, SNTB2, YWHAZ, KMT2C, PPP3R1, SEPTIN7, GCLC, ABCC9, S100PBP, RNF157, ERRFI1,
TOX, SLC35A5, INSIG2, ITGA6, IGF2R, UNC5C, ITGB3, HERC3, CAPZA1, CBX3, SSR3, TASP1, PIP4K2A, RNF220, FRMPD1, CAMK2N1, FOXG1, NEUROD1, ST8SIA4, CCDC71L, FAM110B, SLC5A11, C8orf44, PON2, LRRC8D,
LOX, AP1B1, CHORDC1, TNPO3, YPEL5, SLC38A7, NRP2, CYP24A1, CRACD, LIMCH1, BRWD3, MAT2A, ADGRA3, PSMD7, CEP350, RAB8A, SETD5, DGKZ, GUCY2C, SIRT1, LCORL, MARCHF6, CCDC117, PIGA, PGCKA1,
NAGPA, SCYL3, B4GALT6, MAGI2, SLC1A2, GRAMD2A, YPEL2, PRUNE2, CDCA7, LIN7C, BRWD1, FLVCR2, VAPA, TBC1D2B, CELSR3, PGM1, PPP1R12A, FAM81A, RAB23, GFPT2, MLXIP, FGD6, BAHD1, RAB11A, STXBP1,
KCNA4, SHOC2, RECK, SNX10, CEP41, DGKD, EVI5, TTPA, SLC30A4, ELL, ZCCHC2, RBM12, MYBL2, PIGX, ZMYND8, CHST1, LMBR1L, CSNK1G1, UBAC1, ZDHHC21, ADAM9, RARG, RAP1B, EPDR1, ITPK1,
IRS1, TNKS, SOX13, STK17B, GOLGA4, TMEM229A, RNMT, ARPC5, TIA1, FKBP3, FBXL14, RAPGEF2, MXRA5, NRIP1, SNX30, SNX33, JAK1, MFHAS1, GRB10, PLXNC1, ARHGAP26, FNIP2, ADAM22, C1orf174, CHD1,
TUSC3, MFSD6, SNX6, EML4, RWDD4, PRICKLE1, SEMA6B, ADAMTS9, SLC6A9, STAC, LRRC8C, ZNF521, ADRA2A, NFAT5, HECW1, KCNJ12, ACAP2, FNDC3A, GNAO1, BIRC6, VAMP3, GLCE, RELL1, SIX4, SCARA5,
IRF4, CUL2, PTP4A1, ARID4A, STX17, DIP2B, SMAD2, RFX7, AGO3, SPAG9, ZBTB39, ASCC3, LCOR, UBE2F, GPR26, SON, DNMT3A, GIGYF1, MEX3B, IFNLR1, DMXL2, FAM133A, TMEM170B, TPRG1L, UBE2G1,
DORIP1, ACVR1, UBE3C, HDAC5, ZNF704, PNN, SYPL1, NAP1L3, GXYLT1, NEDD4L, GRM3, CPSF6, KIAA0408, LRCH2, RIMBP2, NECAB1, GMEB2, RALGDS, PIRT, ATG5, UBN1, CAPN5, CALB2, MAP3K12, SAMTOR,
AP2A1, THAP12, MIA3, SACK1F, ZNF382, ARL6IP6, NRXN3, ESPN, CBLB, SOX12, TMEM26, ADAMTS3, PRRT2, ANO4, ITGA5, BCL2L11, MAP6, BCOR, CSNK1A1, UBE2D3, ZNF22-AS1, HHIPL1, CALD1, RAB7A, GALNT2,
PPIP5K2, STAG2, XPO1, BTBD10, RTN4R, C12orf76, AVEN, MARCHF8, PPIL4, MYH11, SNAPIN, ZNF71, LNPK, FHOD3, SORCS3, RARB, CNKSR2, BNIP3L, AP3S1, SLC35B4, PCGF5, TCIM, PARP16, SNX1, RCBTB1,
CCNT2, SRGAP3, MAGI3, USP2, SLC7A11, RAD9B, COMT, WDR7, WDR1, KRAS, NAA25, VCF1, NEFM, ARID5B, MTDH, MIER3, MCF2L, TAOK1, ATP2B1, TRPA1, SPCS3, ATRN, DLGAP4, TTC28, BEAN1,
KIF16B, CHKA, EEA1, PITPNB, REEP3, ZFC3H1, MAST3, ZFAND5, B3GNT5, CACNB2, IER2, PITPNM2, SLC35D3, PTGFRN, GDA, SACS, SUPT3H, BAZ2B, ATP2B2, LIFR, MARK1, AFAP1L2, SNX18, RAVER2, PPP1R2,
CLCC1, JAG2, MIS18BP1, STARD3, NHLH2, BTBD7, MEIS2, ADGRL3, RGS2, TSPYL4, ADRA1D, FAF2, RIOK3, TET1, HEPHL1, PER2, ATF1, SIK3, SLC6A3, MIER2, FANCF, FAM217B, STIMATE, BCL11B, MYO5A,
SSX2IP, DCX, DCTN4, PCDH10, RFX2, PDCD10, TCF7, NAPG, RGL1, ZBTB41, CRACDL, GNAI2, TMOD2, PDCL, EDC3, PROSER1, RORA, DLG5, LCP1, BRAP, DCUN1D3, SMAP1, ZNF200, INO80D, ARID4B,
CCDC178, EPB41L5, SLC35F4, HNRNPC, TACC1, RAD23B, PKNOX2, KLF13, LSM14B, PRRG1, POGLUT1, CLOCK, GPCPD1, HERC2, ZCCHC10, EPB41L4B, PAG1, SLC5A3, AP4E1, CCNY, SNX16, LHX1, NECAP1, RNF169, CELF4,
TDG, NCOA3, DEXI, PHF20, ANKS4B, TNRC6A, EML1, CCDC148, SMARCD2, PLCXD3, SMARCA5, MEX3D, RUNX1, MINAR1, SLC25A36, GARRE1, RNF122, AMOTL2, TNXB, HDAC9, LIN28A, CECR2, EYA2, RNF7, MAN1B1,
KCNJ3, SEPTIN8, RALGPS2, SNX29, VAT1, FBXO28, DAGLA, POU4F2, TRAPPC14, YAF2, SLC22A5, PGM2L1, ATP2A2, RAPH1, SBF1, SCAF4, EDEM3, SEMA6D, IDH1, MYH10, CEACAM1, JADE3, ERMAP, SYN2, PDGFRB,
NEURL1B, DSTYK, TENT5C, MIB1, CACHD1, NFIB, USP15, ADGRA2, DMD, UBE2D2, LPGAT1, GSKIP, PSD3, CCNJL, MNT, NKX2-2, PI4K2B, CBFB, HOXA11, UNKL, FXR1, ARFGEF3, PSMD9, RASSF10, LYST,
KLF11, ATAD2B, PSME3, THBS2, FAM13C, SH3KBP1, SMAD1, TIMP2, NHS, REEP1, NTNG1, SEC24A, TNIP1, CFL2, OVOL2, ADRB1, NOTCH1, STIM2, SLC6A15, RASL12, ATL2, IKZF2, TRIQK, SLC6A6, E2F3,
SSBP2, IDE, SOCS6, ARL15, VOPP1, PRCD, POLR1D, INTS2, ZFP36L2, NRBF2, MARCHF4, PITPNM3, CDC7, VIP, RAB3D, NADK, SEC61A2, BCL6, DHX40, HOXB8, RAP2B, PPP1R18, MIMS2, DDX46, SLC9A4,
SLC9A8, MVB12B, CPEB3, PPP3CB, NPTXR, TRIM9, DENND1B, DCAF5, FZD2, COTL1, MTTP, CELF5, CELF3, MBNL1, TCP11L1, ZSWIM5, TBL1X, MEX3C, TMEM106B, HTRA3, BCL9, AZIN1, UBE2R2, ZDHHC20, ARL4A,
GNA13, APBA1, CCDC6, TULP4, CAMK2N2, ATP8B1, CA10, ZCCHC4, FIGN, FYB2, IFFO2, PTPN21, POLR3G, TBPL1, FAM199X, HYCC1, GABRA5, P4HA1, GLUD1, GRHL1, SIX1, SSBP3, NEDD4, TUBGCP3, ELFN2,
SEL1L3, MFSD11, MRPS25, LATS2, CIT, USP44, NAV3, IRF2BP2, CTNND2, PDE5A, PIEZO2, RAP2C, TTC39A, PPARGC1A, RCOR1, TMEM97, PHF13, ACTN1, GTF2H1, SLC38A1, FBXO45, HELZ, ABL2, USP37, PITX1,
YOD1, N4BP2, FRK, USP45, PRR14L, SATB1, CEP85L, SUCLG2, RASGRP3, ZNF264, IRS2, MID2, HCN1, CNTN4, HMGB3, NID1, PCDH17, SBK1, SURF4, TMC7, BSN, KALRN, AHNAK, BDNF, E2F7,
SATB2, PPP3CA, SPAST, RGS6, LRRC3, AMOTL1, KPNA6, NAP1L1, IRX4, CLCF1, JDP2, KREMEN1, OSBPL8, SERPINE1, ARAP2, SOX4, ZSWIM6, HSPA5, FAM13A, NKAIN2, MAB21L1, KCTD5, PGGT1B, C8orf44-SGK3, SGK3,
PAX3, ARK2C, NOD2, TMTC3, ESRRG, STYX, HPS4, PDP2, TSPAN33, NCAM1, FOXO3, PLS1, B3GALNT2, MATR3, PLAGL2, GJA1, ZBTB18, RANBP9, PELI1, CDH13, NEGR1, RBM15B, NKTR, ARHGEF3, NR3C1,
RTKN2, CNOT6, GOT2, NFYB, KIF3A, HOOK3, TPM4, MBNL2, FRMD6, VAV3, FBXO34, DOC2A, RABL6, PRKAR1A, KCTD3, SETD1B, SSH1, CDK12, PER3, ZNF711, PPFIA2, IER5, RASAL2, PUS10, PHACTR2,
CHIC1, IGF1, FBXL20, NPAS2, KCTD7, CEP44, MFAP3L, NCOR2, GAN, PLEKHO2, PCDH19, CERS6, LDLR, ABCD2, MAFG, MTX3, TLCD4, CPEB2, KATNBL1, TRERF1, PCGF3, DTNA, SFXN1, GZF1, NHSL3,
NREP, HIPK2, ARMH3, PHETA1, KPNA3, GPT2, ZFYVE26, ZNF518A, TRIL, PLEKHA7, PBRM1, RNF170, SOS1, ZBED4, TRIM23, SLC44A5, RNF44, PLCG1, PLPP5, WIPF3, PPM1E, RAI14, PHIP, CRCP, RASGEF1A,
RAB39B, ARL10, PIK3R2, SSH2, NOVA1, HLF, ME1, ING5, SIDT2, VANGL1, WASHC4, SLC39A11, CHD9, JUNB, SEC23IP, RALGAPB, MIDEAS, MARCKS, ACTR1A, RANBP10, NALF1, UBE2O, SUSD6, PEX3, TAB3,
SLC12A5, C19orf12, SLC25A30, ERG, CNGB3, SLC22A23, SPTLC2, RASSF4, ATP8B2, TNRC6C, PLCB4, SEZ6L, ZNF652, OSTM1, FYCO1, ADAMTS14, ERC2, EFNA3, CACNA1D, ZEB2, KMT2D, ELAVL3, EOGT, ALPK3, MAU2,
PTBP3, SGMS2, UST, ATXN1, KHNYN, NCALD, ZBTB10, RFFL, FUT4, RUNDC3B, MAL, ZNF770, STX16, SEC62, CEP170B, UNC5D, SIAH2, TLL2, CHFR, NRG2, EPHB2, IL2RA, TRDN, WWTR1, ARID3A,
MBD6, ZBTB7A, COPS7B, DPYSL2, CHD5, PPTC7, MOV10, TNRC6B, BEND4, PDSS2, SPTY2D1, AP3M1, CMTM4, FRS2, DLG2, EFR3A, STK35, GOSR2, DIPK2A, PABPC1L2B, PABPC1L2A, TSPAN2, NTM, SLC36A1, ARL4C,
ZDHHC17, YTHDF3, DLGAP2, RIMS1, SAP30BP, EIF5A2, EVI5L, ERAP1, GID4, PROM1, B3GAT1, ADAM12, SAMD8, MAP3K1, PLXNA1, CACNA1C, CABLES2, NUAK1, GRHL2, NFIA, NUCKS1, ZYG11B, CAMTA1, EDNRA, TMEM121B,
SOBP, NR2F2, DENND5B, ELMO1, MAF, CERT1, VAV2, CRKL, ZNF148, RPRD2, MAP3K2, TRAM2, KDM6B, BEND3, FAM168B, ZCCHC14, KIF3C, PHC3, CALML4, TSC1, LARP1, LRRC58, FOXA1, SLC16A14, ADO,
STXBP5, WIPF1, LRP6, LYSMD3, CILK1, FNDC3B, TENT4B, GLI2, DENND11, SLC35F1, NOL4L, ELL2, CORO2A, FBXL17, BACH1, UBE2K, PRTG, FAM131B, NR3C2, RLIM, MRTFB, CAMKK2, AFF3, MCTS1, PIP4K2B,
TRPM7, ZSCAN22, TMEM192, ADAM11, IPMK, GDNF, ADRA2B, BCL2, SLC38A2, EGR3, CSRNP3, KLF9, EBF3, EPN2, ADAMTS6, AFF4, MTCL2, HIC2, BMP7, CCPG1, GIGYF2, CTDSPL2, FLVCR1, HYCC2, ATP8A1,
NR5A2, FOXP4, WNK3, PLXNA2, SDK2, PPP1R9A, WBP1L, AMER1, MAP3K13, PALM2AKAP2, DSEL, RBFOX1, PEAK1, NCS1, TP53INP1, ENAH, IGF1R, NUFIP2, KMT2A, GPR180, DCP2, LPP, CNTN2, ELK4, DRP2,
NF1, ADAMTS5, SNX27, FAM124A, ILDR2, TMEM135, B4GALT5, TNPO1, CPEB4, HTT, BBX, SLC7A6, SLC4A7, TEAD1, ONECUT2, STC1, FRMD4A, CALU, NRK, NSD1, SLC39A10, MICAL3, HCFC2, USP47, RAB27B,
LHFPL2, MYSM1, HIPK1, CYLD, SEPTIN3, CCDC97, SEC14L2, SP4, GRIN2A, LARP4, BCL11A, PDE4D, NACC2, ZNF831, ANKRD52, CLN8, TRAF3, ZNF507, C21orf91, SCAMP1, CADM2, ZCCHC24, WNT7B, AGO1, DCP1A,
MARCHF3, BNC2, OTULIN, KCNN3, TADA2B, WDR26, STX6, MDM4, BACH2, SENP5, QKI, MECP2, VASH1

Link: http://www.targetscan.org/cgi-bin/targetscan/vert_70/targetscan.cgi?mirg=hsa-miR-30d
